Transcription factor: ZNF316 (zinc finger protein 316)
Species: Homo sapiens
Database: ChEA3 tissue library, skin
Content: genes co-expressed with the factor in samples of this tissue

Co-expressed genes (300):
ANAPC2, PHRF1, TNK2, SBF1, SNRNP70, TMEM259, KMT2B, MAPK8IP3, ACAP3, MIB2, REXO1, PPP1R12C, ZSWIM8, GAK, USP20, ABHD17A, CLASRP, ENGASE, EML3, CIC, SCRIB, CAPN15, DNM2, RAI1, INTS1,
PPP1R9B, SIN3B, TBC1D9B, NEURL4, FZR1, SH3GLB2, AP5Z1, UPF1, GIGYF1, SBNO2, CEP170B, SGSM2, ARHGEF1, PKD1, PPP6R2, CLUH, STK11, TAOK2, STARD3, TEPSIN, FBRS, FAM193B, PPP6R1, TNRC18, USF2,
KDM5C, HIP1R, GRK2, KIFC3, BRF1, TYK2, MYO18A, PKD1P1, TELO2, KIFC2, OGFR, HGS, HDAC10, INF2, ABCA2, EHBP1L1, RABL6, RALGDS, PFKL, D2HGDH, PLXNB1, AKT2, CROCC, UBTF, ATG2A,
PLEKHM2, CTDP1, ATXN7L3, CPSF1, LDB1, FURIN, MAFK, PIEZO1, RP11-958N24.1, LENG8, FBXL19, NUMA1, MROH1, ZMIZ2, RAB11FIP3, ZNF865, SYMPK, SUN2, PLXNB2, MAP3K6, BAG6, MINK1, CCAR2, WDTC1, USP19,
ZNF512B, BAHCC1, CENPB, CDC42BPB, TOM1L2, TSC22D4, STRN4, TSNARE1, PPAN-P2RY11, ULK1, SLC38A10, RP11-1212A22.1, MYO9B, NISCH, DOT1L, TRABD, PCNX3, RP11-2C24.9, CSNK1G2, RP11-5A19.5, BRD1, OGDH, RHOT2, LEMD2, PPFIA3,
MLLT6, TNPO2, KMT2D, DGCR2, PPP1R16A, SCAF1, ACIN1, HSF1, CC2D1A, SUPT5H, MAPRE3, BAIAP2, GRAMD4, LZTS2, TUBGCP6, CNOT12, SUPT6H, AGAP3, PTPN23, ADCY6, SEPTIN9, CENPT, PPP1R37, ARHGEF10L, TAF6L,
ANO8, CACTIN, SMG5, DGKZ, GNL1, NCOR2, ABR, GNA11, ARAP1, ACADVL, MAN2C1, NPEPL1, AKAP8L, C1orf159, GIT1, ZNF598, ZBTB7B, ZNF646, DNAJC5, ABCA7, PKD1P6, MPRIP, DOCK6, KDM4B, ULK3,
MBD3, NPHP4, PLCG1, ATG4B, CDC42BPG, DHX38, TOLLIP, CHD3, SCAP, SEPTIN5, HDAC5, STAT6, MAP2K7, KLHL25, FLYWCH1, CEP131, GNB2, KATNIP, CDC37, IL17RC, RAPGEF1, SGSM3, WIZ, ZNF653, SART1,
SHANK3, PIM3, PLXNB3, MARK2, PI4KA, ATP13A1, MED15, ADAT3, RPTOR, WDR81, PNPLA7, ZFTRAF1, XAB2, RXRA, IRF2BP1, AP2A1, FBXW5, SLC4A2, AKAP17A, RNF40, ZFYVE27, SAFB, PITPNM2, AKT1, WASH7P,
INTS11, PLEKHG5, TMEM94, NELFB, SKI, SKIC2, SRRM2, MTA1, MGAT4B, PLEKHN1, INPPL1, CXXC1, FAAP100, NDOR1, LTBP4, SRRT, MIGA2, EVI5L, MADD, DPP7, SLC27A4, SEC16A, ARFGAP1, TAF1C, AP2A2,
FKBP8, ZC3H3, DUS1L, SLC12A7, CORO1B, KAT2A, EXOC3, RAB35, PNPLA2, CSK, GATAD2A, INO80E, RNPEPL1, MICALL2, SLC66A2, NBEAL2, DCAF15, LRRC45, MGRN1, GTF3C1, SPSB3, ZER1, DGKQ, ZNF205, DVL1,
INTS15, AXIN1, BAHD1, NPIPA1, FHIP2B, BTBD2, TLE5, NAPA, DAPK3, MAP7D1, HNRNPUL2-BSCL2, TBC1D10A, KIF1C, LMNTD2, PRKCSH, CLCN7, GLI4, SACK1G, KLC1, GMIP, TOM1, MAEA, CLPTM1, WASH3P, ANO9
